# PLAGL1 (PLAG1 like zinc finger 1)

Organism: Homo sapiens
Source: ChEA3 tissue library, skin
Content: genes co-expressed with the factor in samples of this tissue

Co-expressed genes (300):
TRA2A, ZNF273, AXIN2, MAP4K5, PCMTD1, ID4, RAB1A, CH507-9B2.9, CA13, AC025335.1, KMT2E, PDCD4, GIPC2, ZC2HC1A, FAM153B, SPAG16, TFAP2C, SMIM14, CD1A, CTD-2287O16.1, CLDN8, AADACL2, GLCCI1, SH3BP2, SPRY1,
NPY1R, CLEC2A, CNTD1, HIPK1, TNFRSF19, NPTN, RAB14, RP11-569G9.7, SRSF2, BMP7, RABL2A, ZBTB18, MYLK4, ARGLU1, MAF, GATM, GABARAPL2, MYB, RAB40B, ZNF677, SRRM1, SIAH1, MRFAP1L1, FAM153A, NACA4P,
MEAF6, CCDC152, PHYHIPL, ZNF548, VPS36, PANK1, SRGAP2C, BTC, PPP4R3A, HECA, ANKRD46, PPP6C, YPEL2, FBXW7, C11orf71, OTUD1, CD1E, BCL11B, HNRNPH1, USP6, MANSC1, CNTNAP3B, ZFP14, L3MBTL4, CTD-2290C23.1,
AK7, GAL3ST4, RAB6A, OTUD7A, RP11-35D5.4, SLC15A1, ZFAND6, PPP1R2, PHF10, MAT2B, N4BP2L1, PREPL, ACADL, PRRC1, H3-3A, TNFRSF13C, DLG2, HAL, YTHDF2, CARD8, R3HDM2, RCOR3, LRIG2, ENDOU, CLINT1,
CD9, TMPRSS11GP, MKRN1, RUNDC3B, KLRF2, TPRG1, PSMD5, RALA, RERGL, EIF4E, SASH1, RALYL, PCDHB14, RNF149, RAB3D, SLC22A3, CLCN3, RPL23, MBNL2, YTHDC1, GLTP, LAPTM4A, CLPX, BPIFC, CDC37L1,
UBE2B, OARD1, STXBP3, NEBL, LSM14A, ZBTB43, GTF2IRD1P1, LNPK, GAN, SMNDC1, RP11-452N17.1, HP1BP3, GSTA4, GCH1, BCL11A, ETFBKMT, KRT77, TSPAN13, P2RY1, GJA1, TET3, P2RY14, WIF1, CLDN16, GABPB2,
ZRANB2, CCL15-CCL14, NAB1, UVSSA, ZNF711, SLC22A5, SS18L1, ALG13, MBIP, REST, SLC71A3P, LDLRAD3, CCL14, NDUFA5, MPP7, CHPT1, XK, POLR2M, TRIT1, H3-3B, IQANK1, SNIP1, CILK1, CACNB2, CPEB3,
RP1-278E11.3, LRRC1, RTN1, MMD, CPEB2, SH3D19, TAPT1, ARPIN, PEX11B, DLG5, MTMR11, MTHFD2L, C1orf56, ZC3H11A, NAP1L2, TUSC1, CDC42SE2, TRAPPC6B, AC005251.3, YTHDF1, ZNF345, ELMOD1, ARNT, CUL4A, KIF21A,
LRIT2, YTHDC2, INSYN2A, MBTD1, KDM2B, TTC32, ANKRD62P1, UBE2E2, PCDHB4, QKI, PLEKHA1, FAM221A, FBXO3, TIFA, PLA2G4D, NADK2, FAM13C, EVI5, IKZF5, ZNG1F, RFFL, ANGPTL5, AC002310.17, OR7E28P, FAM204A,
RIOX2, ZNF662, GLB1L3, LEPR, VANGL2, ARHGEF35, MPIG6B, GTF2IP1, SSPN, HYCC2, C5orf46, PGGT1B, UBE4B, USP32P1, MOB1B, ARHGAP12, AFF1, REEP1, NEIL2, FAM135A, KLF8, MAFB, SOX21, TMEM9B, PGRMC2,
TMEM168, RABL2B, EBF1, APCDD1, TANC1, PPP3CB, RAB2B, SULT1E1, ARL4A, DAPL1, BCL6, AL928654.7, SLC28A3, SHLD2P1, RP11-504P24.3, MTATP6P26, C5orf15, MTND5P26, TMEM65, AC005351.1, NFIA, AUTS2, PCMTD2, IL33, EGLN1,
NACA3P, PIK3C2B, SMPDL3A, TARDBP, GRAMD1C, NMNAT3, BORCS7, KLF11, TOB2, KCTD18, GAS1, ZMAT1, VBP1, AFTPH, PTGDR, KLRA1P, RP4-635E18.9, FAM76B, TAL1, PPM1B, EFNA5, POLI, MYO6, GNAI1, ZNF772
